triglyceride catabolic process
Aspergillus nidulans FGSC A4, Gene Ontology annotations

The chemical reactions and pathways resulting in the breakdown of a triglyceride, any triester of glycerol.

Identifier: GO:0019433
Synonyms: triacylglycerol catabolic process; triacylglycerol catabolism; triglyceride breakdown; triglyceride catabolism; triglyceride degradation
Parent terms: is a triglyceride metabolic process; is a acylglycerol catabolic process
Aspect: biological process
Evidence codes: IBA biological aspect of ancestor

Genes annotated directly: involved in, IBA (7):
ANIA_03276, ANIA_05379, ANIA_06621, ANIA_06950, ANIA_07403, ANIA_10805, ANIA_10875
